Organism: Mus musculus
Source: Mouse Genome Informatics, Mammalian Phenotype annotations of single-gene genotypes

Genes whose perturbation gives this phenotype (112):
- Actr5 (ARP5 actin-related protein 5): Actr5<tm2b(EUCOMM)Wtsi>/Actr5<tm2b(EUCOMM)Wtsi>
- Adam10 (a disintegrin and metallopeptidase domain 10): Adam10<tm1Psa>/Adam10<tm1Psa> PMID:12354787
- Ago2 (argonaute RISC catalytic subunit 2): Ago2<tm1Ghan>/Ago2<tm1Ghan> PMID:15284456
- Alg10 (ALG10 alpha-1,2-glucosyltransferase): Alg10b<tm1.1(KOMP)Vlcg>/Alg10b<tm1.1(KOMP)Vlcg>
- Ankmy2 (ankyrin repeat and MYND domain containing 2): Ankmy2<em1(IMPC)Bay>/Ankmy2<em1(IMPC)Bay>
- Apaf1 (apoptotic peptidase activating factor 1): Apaf1<fog>/Apaf1<ytj> PMID:23892366; Apaf1<ytj>/Apaf1<ytj> PMID:23892366
- Arx (aristaless related homeobox): Arx<tm1Kki>/Y PMID:12379852
- Atp1b3 (ATPase, Na+/K+ transporting, beta 3 polypeptide): Atp1b3<em1(IMPC)Bay>/Atp1b3<em1(IMPC)Bay>
- Bcor (BCL6 interacting corepressor): Bcor<Gt(DB0053)Wtsi>/Y; Bcor<Gt(XE541)Byg>/Y
- Bmp4 (bone morphogenetic protein 4): Bmp4<tm1b(EUCOMM)Hmgu>/Bmp4<tm1b(EUCOMM)Hmgu>
- Casp9 (caspase 9): Casp9<tm1Flv>/Casp9<tm1Flv> PMID:9708735; Casp9<tm1Mak>/Casp9<tm1Mak> PMID:9708736
- Cdk5r1 (cyclin dependent kinase 5, regulatory subunit 1): Cdk5r1<tm1Lht>/Cdk5r1<tm1Lht> PMID:9010203
- Cdk5rap2 (CDK5 regulatory subunit associated protein 2): Cdk5rap2<an>/Cdk5rap2<an> PMID:20460369
- Chchd1 (coiled-coil-helix-coiled-coil-helix domain containing 1): Chchd1<tm1.1(KOMP)Vlcg>/Chchd1<tm1.1(KOMP)Vlcg>
- Chmp1a (charged multivesicular body protein 1A): Chmp1a<Gt(XC472)Byg>/Chmp1a<Gt(XC472)Byg> PMID:30044992
- Col2a1 (collagen, type II, alpha 1): Col2a1<tm1.1Ksec>/Col2a1<+> PMID:20730911
- Coq6 (coenzyme Q6 monooxygenase): Coq6<tm1b(EUCOMM)Hmgu>/Coq6<tm1b(EUCOMM)Hmgu>
- Creld1 (cysteine-rich with EGF-like domains 1): Creld1<tm1.1Chlm>/Creld1<tm1.1Chlm> PMID:25328912
- Ctbp2 (C-terminal binding protein 2): Ctbp2<Gt(ROSA61)Sor>/Ctbp2<Gt(ROSA61)Sor> PMID:12101226
- Ctnnb1 (catenin beta 1): Ctnnb1<tm1Kba>/Ctnnb1<tm1Kba> PMID:22190459
- Dennd1a (DENN domain containing 1A): Dennd1a<em1(IMPC)Mbp>/Dennd1a<em1(IMPC)Mbp>
- Dlc1 (deleted in liver cancer 1): Dlc1<tm1Lec>/Dlc1<tm1Lec> PMID:15710412
- Dlg3 (discs large MAGUK scaffold protein 3): Dlg3<Gt(P038A02)Wrst>/Y
- Egr1 (early growth response 1): Egr1<tm1b(NCOM)Mfgc>/Egr1<tm1b(NCOM)Mfgc>
- Elp1 (elongator complex protein 1): Elp1<tm1Id>/Elp1<tm1Id> PMID:22046433; Elp1<tm1.1Id>/Elp1<tm1.1Id> PMID:22046433
- Enpp2 (ectonucleotide pyrophosphatase/phosphodiesterase 2): Enpp2<tm1.1Whm>/Enpp2<tm1.1Whm> PMID:16782887
- F3 (coagulation factor III, tissue factor): F3<tm1Jld>/F3<tm1Jld> PMID:8692802; F3<tm1Gjb>/F3<tm1Gjb> PMID:8781413
- Faf2 (Fas associated factor family member 2): Faf2<em1(IMPC)Mbp>/Faf2<em1(IMPC)Mbp>
- Fgfrl1 (fibroblast growth factor receptor-like 1): Fgfrl1<tm1.1Ptew>/Fgfrl1<tm1.1Ptew> PMID:19383940
- Fhod3 (formin homology 2 domain containing 3): Fhod3<em1(IMPC)Mbp>/Fhod3<em1(IMPC)Mbp>
- Foxc1 (forkhead box C1): Foxc1<ch>/Foxc1<ch> PMID:5500588
- Fzd9 (frizzled class receptor 9): Fzd9<tm1Sjp>/Fzd9<tm1Sjp> PMID:15930120; Fzd9<tm1Sjp>/Fzd9<+> PMID:15930120
- Gbx2 (gastrulation brain homeobox 2): Gbx2<tm1.1Mrt>/Gbx2<tm1.1Mrt> PMID:9247335
- Glmn (glomulin, FKBP associated protein): Glmn<em1(IMPC)Bay>/Glmn<em1(IMPC)Bay>
- Gnb1l (guanine nucleotide binding protein (G protein), beta polypeptide 1-like): Gnb1l<em1(IMPC)Tcp>/Gnb1l<+>
- Got2 (glutamatic-oxaloacetic transaminase 2, mitochondrial): Got2<em1(IMPC)Mbp>/Got2<em1(IMPC)Mbp>
- Grhl2 (grainyhead like transcription factor 2): Grhl2<em1(IMPC)Mbp>/Grhl2<em1(IMPC)Mbp>
- Gsx2 (GS homeobox 2): Gsx2<tm1Ssp>/Gsx2<tm1Ssp> PMID:9398437
- Gxylt1 (glucoside xylosyltransferase 1): Gxylt1<em1(IMPC)Bay>/Gxylt1<em1(IMPC)Bay>
- H13 (histocompatibility 13): H13<tm1b(KOMP)Wtsi>/H13<tm1b(KOMP)Wtsi>
- Hesx1 (homeobox gene expressed in ES cells): Hesx1<tm1Icar>/Hesx1<tm1Icar> PMID:9620767; Hesx1<tm1Icar>/Hesx1<tm1Icar> PMID:22007134; Hesx1<tm1Icar>/Hesx1<tm3Jpmb> PMID:19093031; 1 more
- Hhex (hematopoietically expressed homeobox): Hhex<tm1Cwb>/Hhex<tm1Cwb> PMID:15459110; Hhex<tm1Rbe>/Hhex<tm1Rbe> PMID:10804184
- Hibch (3-hydroxyisobutyryl-Coenzyme A hydrolase): Hibch<em1(IMPC)Tcp>/Hibch<em1(IMPC)Tcp>; Hibch<em1(IMPC)Tcp>/Hibch<+>
- Id4 (inhibitor of DNA binding 4): Id4<tm1Fsky>/Id4<tm1Fsky> PMID:15882580
- Ift43 (intraflagellar transport 43): Ift43<tm1b(EUCOMM)Hmgu>/Ift43<tm1b(EUCOMM)Hmgu>
- Ift52 (intraflagellar transport 52): Ift52<em1(IMPC)Bay>/Ift52<em1(IMPC)Bay>
- Ift88 (intraflagellar transport 88): Ift88<tm1Rpw>/Ift88<tm1Rpw> PMID:10804177
- Ipo9 (importin 9): Ipo9<em1(IMPC)Bay>/Ipo9<em1(IMPC)Bay>
- Junb (jun B proto-oncogene, AP-1 transcription factor subunit): Junb<tm1b(EUCOMM)Hmgu>/Junb<tm1b(EUCOMM)Hmgu>
- Kdm6a (lysine (K)-specific demethylase 6A): Kdm6a<Gt(RRA094)Byg>/Y
- Lipt2 (lipoyl(octanoyl) transferase 2 (putative)): Lipt2<em1(IMPC)Bay>/Lipt2<em1(IMPC)Bay>
- Lrp2 (low density lipoprotein receptor-related protein 2): Lrp2<tm1Her>/Lrp2<tm1Her> PMID:8710893
- Lrp6 (low density lipoprotein receptor-related protein 6): Lrp6<Gw>/Lrp6<Gw> PMID:15384171
- Mdh2 (malate dehydrogenase 2, NAD (mitochondrial)): Mdh2<em1(IMPC)Bay>/Mdh2<em1(IMPC)Bay>
- Med1 (mediator complex subunit 1): Med1<tm1Rgr>/Med1<tm1Rgr> PMID:10882104
- Mks1 (MKS transition zone complex subunit 1): Mks1<tm1a(EUCOMM)Wtsi>/Mks1<tm1a(EUCOMM)Wtsi> PMID:23454480
- Mycn (Mycn proto-oncogene, bHLH transcription factor): Mycn<tm1Par>/Mycn<tm1Par> PMID:1459449
- Ndst1 (N-deacetylase/N-sulfotransferase (heparan glucosaminyl) 1): Ndst1<tm1.1Grob>/Ndst1<tm1.1Grob> PMID:16020517
- Ndufaf8 (NADH:ubiquinone oxidoreductase complex assembly factor 8): Ndufaf8<em1(IMPC)Bay>/Ndufaf8<em1(IMPC)Bay>
- Ndufb5 (NADH:ubiquinone oxidoreductase subunit B5): Ndufb5<em1(IMPC)Bay>/Ndufb5<em1(IMPC)Bay>
- Nog (noggin): Nog<em1(IMPC)Mbp>/Nog<em1(IMPC)Mbp>
- Npm1 (nucleophosmin 1): Npm1<tm2Ppp>/Npm1<tm2Ppp> PMID:16007073
- Nr6a1 (nuclear receptor subfamily 6, group A, member 1): Nr6a1<tm1b(EUCOMM)Wtsi>/Nr6a1<tm1b(EUCOMM)Wtsi>
- Nsmce2 (NSE2/MMS21 homolog, SMC5-SMC6 complex SUMO ligase): Nsmce2<em1(IMPC)Bay>/Nsmce2<em1(IMPC)Bay>
- Numb (NUMB endocytic adaptor protein): Numb<tm1.1Ynj>/Numb<tm1.1Ynj> PMID:10841580
- Opa1 (OPA1, mitochondrial dynamin like GTPase): Opa1<Q285X>/Opa1<+> PMID:17428816; Opa1<Q285X>/Opa1<Q285X> PMID:17428816; Opa1<em1(IMPC)Bay>/Opa1<em1(IMPC)Bay>
- Otx2 (orthodenticle homeobox 2): Otx2<tm2(Otx1)Sia>/Otx2<tm2(Otx1)Sia> PMID:9895322; Otx2<tm2.1Imat>/Otx2<tm7Sia> PMID:15201223; Otx2<tm3(otd)Asim>/Otx2<tm3(otd)Asim> PMID:11731460; 6 more
- Ovol2 (ovo like zinc finger 2): Ovol2<tm1Xdai>/Ovol2<tm1Xdai> PMID:16423343
- Pagr1a (PAXIP1 associated glutamate rich protein 1A): Pagr1a<tm1Kaig>/Pagr1a<tm1Kaig> PMID:24633704
- Pax6 (paired box 6): Pax6<Sey>/Pax6<Sey> PMID:15548580; Pax6<Mhdaaey18>/Pax6<Mhdaaey18> PMID:15548580
- Pcdh19 (protocadherin 19): Pcdh19<tm1Tac>/Pcdh19<em1Pqt> PMID:29301106
- Pcgf1 (polycomb group ring finger 1): Pcgf1<tm1.1(KOMP)Vlcg>/Pcgf1<tm1.1(KOMP)Vlcg>
- Pcnp (PEST proteolytic signal containing nuclear protein): Pcnp<em1(IMPC)Mbp>/Pcnp<em1(IMPC)Mbp>
- Pdhb (pyruvate dehydrogenase (lipoamide) beta): Pdhb<em1(IMPC)Bay>/Pdhb<em1(IMPC)Bay>
- Pgap1 (post-GPI attachment to proteins 1): Pgap1<m1Nisw>/Pgap1<m1Nisw> PMID:23213481
- Pign (phosphatidylinositol glycan anchor biosynthesis, class N): Pign<m1Nisw>/Pign<m1Nisw> PMID:23213481
- Pigq (phosphatidylinositol glycan anchor biosynthesis, class Q): Pigq<tm2b(EUCOMM)Wtsi>/Pigq<tm2b(EUCOMM)Wtsi>
- Ppp1r35 (protein phosphatase 1, regulatory subunit 35): Ppp1r35<tm1.1(KOMP)Vlcg>/Ppp1r35<tm1.1(KOMP)Vlcg>
- Prdm15 (PR domain containing 15): Prdm15<tm1a(EUCOMM)Wtsi>/Prdm15<tm1a(EUCOMM)Wtsi> PMID:31950080
- Rad9a (RAD9 checkpoint clamp component A): Rad9a<tm1.1(KOMP)Wtsi>/Rad9a<tm1.1(KOMP)Wtsi>
- Rad9b (RAD9 checkpoint clamp component B): Rad9b<tm1Lieb>/Rad9b<tm1Lieb> PMID:20842695; Rad9b<tm1Lieb>/Rad9b<+> PMID:20842695
- Ranbp1 (RAN binding protein 1): Ranbp1<Gt(S17-6E1)1.1Sor>/Ranbp1<Gt(S17-6E1)1.1Sor> PMID:25452572
- Rybp (RING1 and YY1 binding protein): Rybp<tm1Nisa>/Rybp<+> PMID:16055728
- Sass6 (SAS-6 centriolar assembly protein): Sass6<em1(IMPC)Bay>/Sass6<em1(IMPC)Bay>
- Scrib (scribbled planar cell polarity): Scrib<Crc>/Scrib<Crc> PMID:10862153
- Six3 (sine oculis-related homeobox 3): Six3<tm1Gco>/Six3<tm1Gco> PMID:12569128; Six3<tm2.1Gco>/Six3<tm2.1Gco> PMID:17066077
- Slc30a9 (solute carrier family 30 (zinc transporter), member 9): Slc30a9<em1(IMPC)Bay>/Slc30a9<em1(IMPC)Bay>
- Slc35b4 (solute carrier family 35, member B4): Slc35b4<tm1.1(KOMP)Vlcg>/Slc35b4<tm1.1(KOMP)Vlcg>
- Slc39a4 (solute carrier family 39 (zinc transporter), member 4): Slc39a4<tm1.1(KOMP)Wtsi>/Slc39a4<+>
- Slc40a1 (solute carrier family 40 (iron-regulated transporter), member 1): Slc40a1<ffe>/Slc40a1<ffe> PMID:17289807
- Smad2 (SMAD family member 2): Smad2<tm4(SMADH3)Rob>/Smad2<tm4(SMADH3)Rob> PMID:15630024
- Sptan1 (spectrin alpha, non-erythrocytic 1): Sptan1<em1(IMPC)Mbp>/Sptan1<em1(IMPC)Mbp>
- Ssbp3 (single-stranded DNA binding protein 3): Ssbp3<Tg(SOD1)1Hssk>/Ssbp3<Tg(SOD1)1Hssk> PMID:15857913
- Sufu (SUFU negative regulator of hedgehog signaling): Sufu<tm1Rto>/Sufu<tm1Rto> PMID:16459298; Sufu<tm1b(KOMP)Wtsi>/Sufu<tm1b(KOMP)Wtsi>
- Tbx20 (T-box 20): Tbx20<em1(IMPC)Mbp>/Tbx20<em1(IMPC)Mbp>
- Tcof1 (treacle ribosome biogenesis factor 1): Tcof1<tm1Mjd>/Tcof1<+> PMID:10888597
- Tet1 (tet methylcytosine dioxygenase 1): Tet1<tm1Koh>/Tet1<tm1Koh> PMID:28504700
- Tgif1 (TGFB-induced factor homeobox 1): Tgif1<tm1Ychn>/Tgif1<+> PMID:17082251
- Tiprl (TIP41, TOR signalling pathway regulator-like (S. cerevisiae)): Tiprl<tm1.1(KOMP)Vlcg>/Tiprl<tm1.1(KOMP)Vlcg>
- Tmem67 (transmembrane protein 67): Tmem67<tm1Dgen>/Tmem67<tm1Dgen> PMID:23283079
- Trp73 (transformation related protein 73): Trp73<tm1(cre)Agof>/Trp73<tm1(cre)Agof> PMID:19805388
- Ttl (tubulin tyrosine ligase): Ttl<tm1Wehl>/Ttl<tm1Wehl> PMID:15899979
- Uqcc3 (ubiquinol-cytochrome c reductase complex assembly factor 3): Uqcc3<em1(IMPC)Bay>/Uqcc3<em1(IMPC)Bay>
- Vangl2 (VANGL planar cell polarity 2): Vangl2<Lp-m1Jus>/Vangl2<Lp-m1Jus> PMID:11401449
- Vax1 (ventral anterior homeobox 1): Vax1<tm1Pgr>/Vax1<tm1Pgr> PMID:10601036
- Vegfa (vascular endothelial growth factor A): Vegfa<tm1Gne>/Vegfa<+> PMID:8602242
- Vps29 (VPS29 retromer complex component): Vps29<em1(IMPC)Bay>/Vps29<+>
- Wdfy3 (WD repeat and FYVE domain containing 3): Wdfy3<disc>/Wdfy3<disc> PMID:25198012; Wdfy3<tm1a(KOMP)Mbp>/Wdfy3<tm1a(KOMP)Mbp> PMID:25198012
- Whl (wheels): Whl/Whl PMID:11356033
- Zic2 (zinc finger protein of the cerebellum 2): Zic2<tm1Jaru>/Zic2<tm1Jaru> PMID:10677508; Zic2<Ku>/Zic2<Ku> PMID:18617531
- Zic5 (zinc finger protein of the cerebellum 5): Zic5<tm1Sia>/Zic5<tm1Sia> PMID:15736266
- Zmym2 (zinc finger, MYM-type 2): Zmym2<em1(IMPC)J>/Zmym2<em1(IMPC)J>

Further genes annotated to more specific terms (115):
Adgra2, Adgrg1, Aktip, Ambra1, Aph1a, Arhgap11a, Ascl1, Bloc1s2, Braf, Camsap1, Cbln1os, Ccdc39, Cdk5, Celsr3, Cep135, Cep63, Chd7, Chn2, Csnk2a1, Ctnnbip1, Dab1, Dmrta2, Dync1h1, Elp2, Emg1,
Eml1, Emx2, Fbxo45, Fezf2, Fgf8, Fkrp, Foxg1, Gli3, Gnb1, Hacd2, Hand1, Hhat, Hnrnpa3, Hsd17b7, Hspa5, Il6st, Itga6, Kat2a, Kat6b, Katnb1, Kif20b, Kit, l4Jus2, l4Jus30, Lamc1,
Lef1, Lemd2, Lep, Lhx2, Lhx5, Lhx8, Lmnb2, Lmx1a, m7Sapc, Manf, Map1b, Mapk8ip3, Marcks, Mbd1, Mcph1, Mdk, Mecom, Mlst8, Mtor, Napa, Ndel1, Neurod1, Neurog2, Nfib, Nfix,
Nosip, Nr2e1, Nr4a3, Otx1, Pafah1b1, Pard3, Pax3, Pcnt, Pcsk6, Pomgnt1, Prx, Psen1, Ptbp2, Ptch1, Ptpn6, Reln, Rere, Rest, Sec23a, Sema3f, Smarca1, Sox11, Synpo, Tcf20, Tctn1,
Tdg, Thoc2, Thoc6, Tlr3, Tmem94, Top2b, Trp53bp2, Tuba1a, Tubb2b, Usp22, Wdr62, Xrcc2, Zbtb18, Zbtb20, Zfp521

Phenotype: abnormal forebrain development
anomaly in the formation or patterning of the anterior of the three primary divisions of the developing chordate brain or the corresponding part of the adult brain (in vertebrates, includes especially the cerebral hemispheres, the thalamus, and the hypothalamus and especially in higher vertebrates is the main control center for sensory and associative information processing, visceral functions, and voluntary motor functions)
Identifier: MP:0003232
Synonyms: abnormal prosencephalon development
Parent terms: is a abnormal forebrain morphology; is a abnormal brain development
Child terms with annotated genes: abnormal hippocampus development (20); abnormal telencephalon development (129)
